GATA2-AS1 (GATA2 antisense RNA 1)
Homo sapiens, LncTarD

Positively regulated targets (1):
- GATA1 (GATA binding protein 1): Non-small cell lung cancer, interact with protein, cell growth(+); PMID 31607132
